# Eats white bread 1448 1

Organism: Homo sapiens
Source: Enrichr library UK Biobank GWAS v1
Set type: genes mapped to variants associated with a trait
Resource: https://www.ukbiobank.ac.uk/tag/gwas/

Genes (26):
- CYP7B1 (cytochrome P450 family 7 subfamily B member 1)
- ERGIC3 (ERGIC and golgi 3)
- ESRP1 (epithelial splicing regulatory protein 1)
- FLT3 (fms related receptor tyrosine kinase 3)
- FTO (FTO alpha-ketoglutarate dependent dioxygenase)
- GLCCI1 (glucocorticoid induced 1)
- H2BC7 (H2B clustered histone 7)
- KLF17 (KLF transcription factor 17)
- LAMB2 (laminin subunit beta 2)
- LINC01551 (long independently transcribed non-coding RNA 1551)
- MBNL3 (muscleblind like splicing regulator 3)
- MC4R (melanocortin 4 receptor)
- MED18 (mediator complex subunit 18)
- MFSD6 (major facilitator superfamily domain containing 6)
- MMS22L (MMS22 like, DNA repair protein)
- NEGR1 (neuronal growth regulator 1)
- NTRK2 (neurotrophic receptor tyrosine kinase 2)
- OR5AK2 (olfactory receptor family 5 subfamily AK member 2)
- PLA2G1B (phospholipase A2 group IB)
- SCN2A (sodium voltage-gated channel alpha subunit 2)
- SEMA6D (semaphorin 6D)
- SPTBN2 (spectrin beta, non-erythrocytic 2)
- TENT4B (terminal nucleotidyltransferase 4B)
- TMEM161B (transmembrane protein 161B)
- TMEM18 (transmembrane protein 18)
- UBE2Q2 (ubiquitin conjugating enzyme E2 Q2)
